# TOX (thymocyte selection associated high mobility group box)

Organism: Homo sapiens
Source: TransmiR v3, ChIP-seq

Level 1: binding at a predicted promoter (2):
hsa-mir-3193, hsa-mir-12136

Level 2: binding at a promoter supported by high-throughput data (1):
hsa-mir-612
